RLM1 (Rlm1p)
Saccharomyces cerevisiae, TFLink, small- and large-scale evidence

Targets (586):
AAD16, AAH1, ABP140, ACF2, ADD37, ADE13, ADH1, ADR1, AFR1, AGA1, AGE1, AGP3, AIM17, AIM39, AIM45, ALB1, ALD2, ALD3, ALD4, ALD5, ALG5, ALY2, AMA1, AMD2, AMN1,
AMS1, APE1, API2, APQ12, ARG1, ARG7, ARI1, ARK1, ARO10, ARO9, ARP10, ARX1, ASE1, ASK10, ASP3-1, ASP3-2, ASP3-3, ASP3-4, ATG15, ATG2, ATG22, ATG34, ATG39, ATG4, ATG8,
ATG9, ATH1, ATO2, ATP22, ATP7, ATX2, BAG7, BDH2, BER1, BFR2, BGL2, BIO3, BIO4, BOP2, BPH1, BRE5, BRX1, BSC1, BUD22, CAK1, CBF5, CCW12, CCW14, CHL4, CHS1,
CHS3, CHS5, CHS6, CIC1, CIS3, CIT1, CLB4, CLN1, CMK2, COP1, COS111, COS12, COS9, COX4, COX5B, COX6, COY1, CRG1, CRH1, CRM1, CSN9, CTT1, CWP1, CWP2, CYB2,
CYC7, CYK3, DAK1, DAL4, DAL5, DBP3, DBP9, DCN1, DCS1, DCS2, DDI2, DDR2, DDR48, DED1, DFG5, DGR2, DHR2, DIA3, DOP1, DRS1, DSD1, DSE2, DSF1, DSF2, DYN2,
EBP2, ECL1, ECM1, ECM13, ECM19, ECM38, ECM4, EDC1, EFG1, EGD2, ELC1, ELO3, ENP1, ENP2, ERB1, ERO1, ESF1, EXG1, EXG2, FAA4, FAF1, FAS2, FBP26, FIG1, FIR1,
FIT2, FKS1, FLC1, FLC2, FLO10, FMP16, FMP33, FMP40, FMP45, FMP46, FMP48, FRQ1, FRT2, FUS1, FYV10, GAD1, GCY1, GDB1, GDE1, GDS1, GEP3, GFA1, GIC2, GIP1, GIP2,
GIT1, GLC3, GLK1, GLO1, GND2, GOR1, GPD1, GPG1, GPH1, GPM2, GPP1, GPP2, GRE1, GRE2, GRE3, GRX2, GSC2, GSY2, GTT1, GVP36, GYL1, GYP7, HAL1, HBT1, HCA4,
HHO1, HIS1, HMO1, HMS2, HMX1, HO, HOG1, HOP1, HPA2, HPT1, HSP12, HSP150, HSP26, HSP42, HTA1, HUL4, HXK1, HXT1, HXT15, HXT16, HXT5, IAH1, ICS2, ICT1, IDP2,
IGD1, IKS1, IME1, IME2, INO1, INP51, IPI3, IPT1, IRC22, IRC4, ITR1, KAR2, KDX1, KKQ8, KNH1, KRE33, KRE6, KRI1, KRR1, KTR2, LAS17, LEE1, LHS1, LIA1, LOT5,
LSP1, LTV1, LYS9, MAE1, MAK16, MAK21, MAK32, MBR1, MCH5, MCR1, MDM31, MEI4, MET14, MET16, MET28, MET3, MFA1, MGA1, MIC27, MID2, MIP6, MIR1, MLP1, MNN1, MOT2,
MPC3, MPH2, MPM1, MRD1, MRT4, MRX1, MSB3, MSB4, MSC1, MSC6, MSG5, MSN4, MTF2, MTL1, MTR4, MUK1, MUM2, MYO4, NAG1, NAN1, NCA3, NFT1, NFU1, NGL3, NHP2,
NHP6A, NIP7, NNF2, NOC2, NOC4, NOG1, NOG2, NOP13, NOP14, NOP15, NOP2, NOP4, NOP56, NOP58, NOP7, NQM1, NSA2, NTH1, NUG1, NUP85, OAZ1, OCH1, OM14, OM45, OSH6,
PAI3, PAM16, PAU2, PAU20, PAU3, PAU6, PCA1, PCD1, PCK1, PCL1, PCM1, PCS60, PDC1, PDE1, PDR5, PEP12, PEX27, PEX29, PFK26, PGM2, PGU1, PHM6, PHM7, PHM8, PHO11,
PHO12, PHO3, PHO5, PHO84, PIC2, PIN2, PIR1, PIR3, PIR5, PLB2, PMA1, PNC1, PNO1, PNS1, POG1, POL3, PPE1, PPX1, PRB1, PRM1, PRM10, PRM2, PRM3, PRM5, PRM6,
PRM8, PRR2, PRX1, PRY1, PRY2, PSA1, PST1, PTP2, PUF3, PUF6, PUN1, PUT1, PUT4, PWP1, PWP2, PXL1, PXR1, RAD30, RAD55, RAP1, RBA50, RBK1, RCK1, RCR1, REG2,
RGI1, RIM21, RKI1, RLM1, RLP24, RLP7, RMD1, RMD6, RML2, RNH203, RNY1, ROK1, ROM1, RPA135, RPA190, RPA34, RPA43, RPA49, RPC10, RPF2, RPI1, RPL10, RPL11A, RPL12B, RPL16A,
RPL17B, RPL18B, RPL20B, RPL24A, RPL2A, RPL3, RPL4A, RPL8A, RPL9B, RPS16B, RPS3, RRB1, RRP12, RRP5, RRP8, RRS1, RRT15, RRT5, RSC8, RTA1, RTC2, RTC3, RTN2, RTS3, SAF1,
SBE22, SBP1, SCP1, SDH5, SDH6, SDP1, SEC28, SEC59, SED1, SET4, SFG1, SGE1, SGF11, SGS1, SHE1, SHG1, SHH3, SIL1, SIM1, SIP18, SLC1, SLD2, SLM5, SLS1, SLT2,
SLU7, SMF1, SNF11, SNF2, SNO4, SOL4, SOM1, SOR1, SOR2, SPC1, SPG4, SPI1, SPO1, SPO11, SPO77, SPS100, SPS19, SPS2, SPT14, SPT16, SRL1, SRL3, SRO9, SRP40, SSE2,
SSF1, SSK22, STF1, STF2, STL1, STP2, SUN4, SUR1, SVS1, SWC7, SXM1, SYM1, SYO1, TAT2, TDH1, TFA2, TFS1, THI13, THI22, TIP1, TIP20, TIR2, TKL2, TMA10, TMA17,
TOD6, TOS6, TPC1, TPO2, TPS1, TPS2, TRE1, TRM11, TRM2, TRS65, TSL1, TUB3, TUF1, TY1B-DR3, TY1B-ER1, TY3A-G, TY3B-G, TY3B-I, TY5A, UBI4, UBP11, UBP14, UGA2, UGP1, UGX2,
ULS1, URA7, USV1, UTP10, UTP11, UTP20, UTP23, UTP4, UTR2, VIP1, VMR1, VPS1, VPS54, VPS74, VRP1, VTH2, WHI2, WSC4, YEF1, YET1, YGP1, YKE4, YNK1, YPC1, YPK2,
YPS1, YPS3, YPS5, YPS6, YPT53, YRF1-4, YRF1-5, YSR3, YTP1, ZEO1, ZRT1
